Neoplasms, Multiple Primary
Homo sapiens, DisGeNET, all sources

UMLS: C0027663
Class: Neoplastic Process

Score below 0.1, mostly text-mined (8):
- GSTM1 (glutathione S-transferase mu 1)
- GSTM2 (glutathione S-transferase mu 2)
- GSTT1 (glutathione S-transferase theta 1)
- HPGD (15-hydroxyprostaglandin dehydrogenase)
- MLH1 (mutL homolog 1)
- MSH2 (mutS homolog 2)
- SULT1A1 (sulfotransferase family 1A member 1)
- SMUG1 (single-strand-selective monofunctional uracil-DNA glycosylase 1)
